Organism: Mus musculus
Source: miEAA, miRTarBase mature

microRNAs (3):
- mmu-miR-326-3p
- mmu-miR-466l-3p
- mmu-miR-330-5p

microRNA set: Maff
